# Myf5 (myogenic factor 5) (part 2 of 2)

Organism: Mus musculus
Source: TFLink, small- and large-scale evidence

Targets, continued:
Msh6, Rcc1, Atg7, Hs3st5, Etf1, Manf, Exph5, Slc5a11, Dusp1, Elp2, Zfp367, Snx19, Atp1b3, Klhl2, Uap1l1, Eif3c, Bet1l, Slc25a32, Cacfd1, Rbsn, Peg12, Fasn, Zbtb10, Tent4b, Nbea,
Chkb, Rad51ap2, Tle2, Mtch1, Islr, Cmpk1, Cnnm3, Morn2, Myl4, Tmem127, Morn1, Nkain1, Zfp958, Katnb1, Cep85l, Polr1h, Arf6, Atad1, Rnf157, Sec61a2, Usp40, Lrrc47, Zbtb5, Atp5po, Nusap1,
Rnf26, Nap1l4, Tmbim4, Dpt, Syngr1, Cited2, Tmem165, Slc39a6, Psmc2, Hsd17b10, Tcf7l2, Krt9, Pds5b, Pidd1, Zfp82, Zfp354b, Qtman, Esco1, Cip2a, Cep162, Eif5a, Mterf2, Wdr44, Napb, Itgbl1,
Ap5z1, Swi5, Arhgef1, Stx17, Jade1, Prrx1, Chd1l, Dtna, Samd8, Rab11a, Smap2, Sub1, Trp73, Cobl, Cep152, Hdgfl2, Nfkb2, Slc39a13, Asxl2, Pbld1, 1810062G17Rik, Dennd4b, Fam120c, Whrn, Rab11fip1,
Arc, Shprh, Rab1a, Sorcs2, Mbtps2, Nsmce3, Bex1, Stac3, Tmem60, Gna12, Fbxl7, Tmc4, Grb7, Hat1, Trip12, Xpnpep1, Actr3, Cog5, Celf2, Ccdc88a, Tmem63b, Nle1, St3gal2, Ttc41, Camk2d,
Htr1b, Pot1b, Nob1, Flywch1, Zhx3, Fyttd1, Bcl2l12, Tmem123, Hycc1, Cpap, Timeless, Nudt22, Lrrc26, Tafa2, Igf1, Smim20, Stx8, Coa7, Kat2b, Apod, Eml2, Leng8, Slc30a3, Smtn, Dnai3,
Parpbp, Gpr88, Gnl3, Acta2, Mecr, Abca7, Pik3ip1, Pde10a, Vwf, Nacc1, Msh5, Scrn3, Tmem214, Smg5, Ksr1, Large1, Iqch, Rnf39, Abcg2, Adamts1, Prdm4, Tbx4, Nsun6, Pdlim1, Omp,
Txlna, Cox6a2, Tmem163, Jak1, Megf8, Ccnh, Surf4, Trim35, Oxld1, Sar1b, Tmem9, Dctn2, H2bc18, Zfp120, Unc119, Lrrfip2, Adgrl2, Foxp4, Csf1r, Plekhm3, Slc12a8, Maml3, Dnajb13, Brdt, Ppil6,
Cdkl5, Agrp, Slc25a17, Med28, Metrnl, Fundc2, Rprd1b, Actb, Pamr1, Sirt4, Atxn7l3, Pter, Tmem237, Gm27029, Poc1a, Atxn2, Baiap3, Mbd2, Spp1, Rrbp1, Banp, Tpsab1, Alpi, Snx32, Catsper4,
Asnsd1, Aldh3b3, C7, Stra6, Crip1, Ins2, Ankrd2, Hbp1, Mtss2, Mtif3, Grip2, Hnrnpab, Septin9, Rbbp7, Sulf1, Tubb2a, Hoxd3, Eme2, Kidins220, Abhd6, Camk2a, Golga5, Lmo2, Ccm2, Qdpr,
Ufc1, Gipc2, Patl2, Rhot2, Naa38, Gak, Gnb3, Ppm1f, Appl2, Med25, Abhd2, Nme3, Ss18l2, Sipa1l1, Clcf1, Lzts1, Fbxw9, Shmt1, Stc2, Acacb, Dennd2a, Mypop, Kctd10, 9330159F19Rik, Safb,
Rabl6, Cercam, Dcn, Fpgt, Spag9, Mafb, Ginm1, Sdr16c6, Vps53, Zc3h12a, Ndufb9, Dlgap4, Tpm3, Cpa1, Cyb561d2, Slc19a1, Gata3, Zfp65, Zc2hc1b, Enox2, Pik3r1, Ube2g1, Plekhm1, Evi2b, Dgcr8,
Crocc, Nxpe2, Cep290, Hoxb6, Ahsa2, R3hcc1l, Ccdc59, Zfp263, Cars2, 9130213A22Rik, Selenof, Mynn, Rps18, Eml6, Fhip1a, Usf2, Snx8, Nars2, Trdj1, Scml4, Bcl9, Zfp251, Taz, Wdtc1, Amz1,
Lrrc74b, Epb41l2, Pgs1, Or10aa1, Mlx, Zfp207, Ap1ar, Nfrkb, Sack1e, Cpm, Mospd3, Rsrp1, Rapgef2, Whamm, Gcnt7, Iqcg, Slc60a1, Brox, Mok, Chtop, Atf2, Trir, Vps33a, Xbp1, Agpat4,
Polr1a, Baz2a, Mesd, Lxn, Mfap1b, Spaca6, Slc25a26, Det1, Tor1aip1, Kcnab1, Aknad1, Strn3, Vps45, Wasl, Fkbp11, Slc25a33, Bltp1, Nfkbid, Psmb9, Sdf2l1, Usp11, E2f7, Gm16253, Bnip3l, Nek11,
Nr4a3, Flii, Dis3l, Ttll7, Arl8a, Dclre1a, Slc47a1, Hip1, Pdcd2l, Dnhd1, Rtn3, Iffo1, Dnajb6, Ephb6, Cep57, Rabep1, Pcdhgc4, Itga6, Psmd6, Rbck1, Veph1, Abcf3, Obsl1, Ciapin1, Mapkbp1,
Mpst, Clcc1, Ccnq, Hnrnpl, Ltbp1, Irf7, Dab2ip, Nfyc, Cpsf3, Sertad1, Lrig1, Hrc, Zfp219, Lrsam1, Rnf32, Atp5f1c, Pex10, Nanos1, Ncapd2, 4921504E06Rik, Pask, Il1rap, Faap100, Ucp2, Mcm2,
Ankrd46, Tbc1d32, Prickle2, Mtg1, Ppfia4, Ap3b2, Dnajc1, Ripor3, Arhgef9, Usp12, Ccl2, Uba5, Anapc7, Fam76b, Tram1, Ppp2r5d, Trav3-4, Msln, Nkain4, Arvcf, Sh3d19, Gpr107, Selenoo, Cpsf1, Usp32,
Arhgdib, Atp8b2, Cyren, Stap2, Gnb1l, Tmem119, Cfap210, Smyd4, Tusc1, Zng1, Dennd1a, Cpne7, Mims2, H6pd, Tox4, Alkbh3, Gm28557, Rsad2, Lpcat3, Ppm1l, Ptgds, Reps1, Fam161b, Mccc2, Elf2,
Hist1h2ap, Ube3b, Zfyve27, Lamc3, Myom2, Mapk7, Mtres1, Manba, Ptcd3, Wscd2, Hid1, Ptgs2, Rbm6, Abl1, Catip, Pcnx4, Abhd18, Xndc1, Ttc13, Dap3, Cebpd, Kansl1l, Git1, Plekhh3, Enkur,
Xrcc6, Herc3, Mob3c, Tmem170b, Zfp692, Frmd4a, Zdhhc17, Rxrg, Lrig2, Tsr3, Scarb2, Atf5, Cdh2, Gfra4, Map1a, Dido1, Abhd8, Tcn2, Cacul1, Sfpq, Cep350, Prmt2, Ccnb1, Rab22a, Utp25,
Pfn2, Nol4, Syt1, Frg2f1, Tgif2, Pecam1, Ier2, Serinc4, Lrp2bp, Arl5c, Crkl, Ston1, Serpinb1a, Sp2, Zfp959, Nsmce1, Klhl3, Cpsf6, Tm2d3, Tmem126a, Tnfsf13, Hk2, Edem2, Ppa1, Rrad,
Cdc45, Sult5a1, Mdh1, Fnta, Atp6v1h, Rpgrip1, Ccng2, Armc10, Yipf2, Ddt, Col27a1, Rassf2, S1pr3, Pbld2, Rcn3, Wdfy1, Repin1, Rgr, Kin, Rassf5, Ccdc192, Scp2, Tyms, Rnase10, Picalm,
Patz1, Rev1, Rad54b, Bche, Nrtn, Nebl, Gabarapl2, Sox9, Dpp9, Lrrc17, Emp1, Prpf3, Dctn6, Dnaaf10, Mprip, Jsrp1, Col5a2, Cog6, Mtmr10, Nsd3, Vip, Slc7a4, Il15ra, Nosip, Hdac7,
Atrn, Hddc3, Layn, Anxa1, Eif4g1, Map3k6, Pxk, Shisa5, Homez, Entr1, Supt4a, Knop1, Spred3, Dag1, Naa40, Krtap10-25, Ubqln1, Amz2, Phyhd1, Dhrs11, Fryl, Foxn3, Lama2, Ostm1, Tmem259,
Lrrc75a, Dgat1, Nif3l1, Ccdc33, Spata32, H2ac7, Marveld1, Mbd6, Pla2g6, Zfp385a, Acsl4, Gulp1, Rgs12, 4930522L14Rik, Zfp106, Map3k10, Zmynd19, Btf3l4, Ampd1, Ttc9, Arhgap18, Extl3, Atp11b, Cenpa, Sema4d,
Parp4, Stim1, Sema3d, Dnajc28, Washc5, Tcf25, Mfhas1, Fat1, Ngef, Gtf3a, Smyd2, Tet1, Ppfia1, Trim2, Srd5a3, Lrrc30, Synpo, Sh2b3, Zfp398, Lss, Rpl3l, Zfp708, Stard13, A630076J17Rik, Tceal9,
Rnf25, Aebp1, Fam220a, Ankrd34a, Afg3l1, Mical1, Acbd4, Eif2ak4, Ccdc162, Eps8, Rock2, Kctd5, Cst3, Ehf, Actl6a, Sbk1, Susd3, Kbtbd6, Mettl21e, Csnk1g2, Taf6, Cacnb2, Col1a2, Cdk4, Ap5m1,
Gcc1, Ilrun, Gbp11, Dgkz, Mrps16, Slc37a3, Hs6st2, Nfil3, Commd3, Tap1, Hgs, Anapc5, Tomm34, Ms4a6b, Il34, Ncln, Ecscr, Azi2, Tanc2, Nrxn2, Cln5, Acap2, Cep70, Nupr1, Zfp386,
Abhd17b, Abhd17c, Gm2a, Smndc1, Ccdc80, Taf3, Card19, Arhgef2, Arid3b, Rap1b, Ankrd35, Triqk, Npff, Kat8, Pex19, H2-Aa, Zfand2a, Krtcap2, Zfr2, Tnnt2, Spink13, Erln, Ccnf, C2cd5, Rmc1,
Ost4, Prss36, Tgfb3, Cybc1, Smg1, Eif4a3, Slc29a1, Lrrc41, Ywhah, Caml, Asap1, Ndufs2, Ccnj, Tbxas1, Pla1a, Osbpl8, Nav2, Ifit1bl2, Nf1, Fhl1, Zbed4, Baiap2, Gspt1, Oip5, Otud1,
D2hgdh, Cdc42ep2, Iqsec1, Dnaaf11, Socs5, Atp6v1a, Tgfbr2, Oit3, Myo1h, Sh3kbp1, Trp53bp1, Aarsd1, Amacr, Map4k5, Foxp1, Tpi1, Castor2, Parva, Gm14180, Prrg1, E2f8, Pheta1, Wbp1l, Impdh1, Il4i1,
Cdca5, Prorp, Zc3hav1, Mrpl52, Mocs2, Omd, Ldaf1, Mrps28, P3h2, Slf2, Pop4, Tmem156, Fmn2, Rngtt, Csdc2, Sacs, Spry2, Gng7, Rnf8, Rbm12b2, Wipi1, Dhx32, Afdn, Ranbp1, Tmppe,
Xrra1, Cpt2, Ripor2, Ptpn6, Morf4l2, Fuz, Nipsnap3a, Arl6, Add1, Lysmd4, Gys1, Nap1l2, Cbr3, Zfp119a, Brme1, Abce1, Nfe2l3, Pou3f1, Ccdc134, Tmem179b, Mmp9, Slc66a2, Cdc14b, Map2k5, Plod2,
Gstm1, Fbln5, Mrps30, Tg, Ssh1, Shisa2, Pabir2, Tedc1, Pde4dip, AU041133, Iscu, Lins1, Mterf3, Dnpep, Tnnt1, Slc35h1, Vpreb1a, Tpmt, Vma21, Rad52, Vat1, Tbc1d10c, Fscn1, Hypk, Sertad2,
Acta1, Tmem79, Eral1, Lmbrd1, Mecp2, Lmbr1, Ift46, Cenpn, Gnptg, Lig4, Vdac1, Fam187b, Dym, Cdkal1, Ddx50, Ckb, Actn4, Cbx5, Hif1a, Mrm2, Top2b, Cox6c, Zfp696, Phf3, Galnt18,
Rapgef1, Gm11168, Tlk2, Aup1, Tspoap1, Slc6a8, Ptov1, Shb, Med13l, Uba52, Gm49486, Cntnap1, Selplg, Ptpn3, Zfp994, Isoc1, Pik3r2, Ppp2r3a, Ankrd1, Glt8d2, Mzf1, Zc3h4, Atg9a, Vamp2, Arhgap26,
Tmem184b, Gm26965, Sack1h, Arid4b, Mrnip, Pan3, Drg2, Kcnj2, Fbp2, Irx5, Stkld1, Rbm17, Tmem87b, Zfp663, Creb1, Ppp3ca, Tmem234, Wdr95, Actrt3, Rplp1, Dhx30, Milr1, Ndufc1, Efcab5, Appl1,
Bacc1, Chchd7, Tead2, Kif3b, Pop5, Fndc11, Disp2, Gata2, Coq9, Hmgb2, Pcdh9, Spink10, Calhm5, Elp5, Pnrc2, Mfsd12, Kiz, Srl, Dpp7, Triap1, Edem3, Cbx7, Ppp1r14d, Dnmt3a, Ect2,
Hnrnpdl, Rasl11a, Cdc25a, Trim12c, Dcaf12, Ndufaf3, Tbc1d25, Pdgfa, Tbcd, Plcl1, Fut8, Gm10645, Igfbp6, Gng4, Ppp2r2d, Ipo9, Xpnpep2, Galnt13, Ercc4, Rasgef1a, Dcaf10, Pigg, Opa1, Slc38a10, Srebf1,
Scai, Pik3c2b, Cyb5b, Ms4a6c, Mapk1, Cox7a2l, Pisd, Srgap2, Mideas, Polr3b, Mrpl34, Ip6k3, Myo1b, Wdpcp, Cfap61, Prl6a1, Igfbp4, Sart3, Foxs1, Eda, Rab18, Trmt2a, Krtap10-29, Garin1b, Sycp2,
Anapc2, Zc3h14, Nap1l1, Cfd, Elob, Esr1, Txndc11, Ruvbl2, Npas2, Gramd1a, Mroh1, Dusp13, Tent4a, Cd2ap, Diablo, Cfap73, Pgbd5, Ypel3, Ambra1, Frmd6, Yif1b, Cdk11b, Triobp, Eaf2, BC034090,
Nsd2, Cnppd1, Vps39, Cpeb2, Cplane1, Catsper1, Tmed4, Arv1, Atp13a3, Rin1, Heatr3, Mief1, Klhl8, Nkiras2, Rps6ka4, Smpd2, Nup214, Lmod3, Wdr76, Ndufb10, Lpcat4, Akap17b, Hmgxb4, H2ac18, Fn3k,
Nudcd1, Zfp169, Nfya, Entpd6, Rps6kb2, Bag3, Khdc4, Zdhhc18, Ticam1, Marchf3, Txndc16, Atxn7l1, Ankzf1, Ino80d, Rps27, Polr2a, Zfp639, Rassf8, Pkn2, Kmt2b, Prkab2, Mettl25b, Anapc4, Zeb2, Lrrc28,
Adcyap1r1, Carm1, Prkar2a, Dnal4, Anxa9, Fbxw17, Ctnnd1, Casp3, Stx18, Ttc1, Poldip3, Rnf181, Ankrd42, Zfpl1, Wdr62, Gask1b, Vmp1, Rfxap, Sec24d, Khsrp, Mrps18a, Zfp759, Sugp2, Plec, Ccnl1,
H2aj, Hsd17b11, Sco2, Wdr37, Nbeal1, Slc35a2, Niban2, Slc4a4, Cep170, Cul7, Pou2f1, Ranbp10, Col6a5, Cep104, Slc2a10, Erich6, Strap, Tuba1b, Xrcc1, Got1, Coasy, Mul1, Resf1, Trip4, Sf1,
C1qtnf1, Ccn4, Nabp1, Idh1, Fndc3a, Tenm4, Rreb1, Rgma, Tmem175, Sfswap, Nhlrc1, Cbx8, Ccl8, Bfsp2, Rbm4b, Hexim2, Golph3l, Slc25a29, Atp6v1g2, Gapvd1, Cetn4, Ccni, Igsf8, Urgcp, Kcnk2,
Polm, Plekhb2, Bcl6b, Atp5mc3, Micall2, Aff1, Dnase1l1, Sarm1, Gtf2a2, Tp63, Rxrb, Abitram, Stom, R3hdm1, Rai1, Rcan2, Pigp, Ppp4r2, Atp7a, H2ac4, Cnnm2, Hmbox1, Pnma8b, Pbx1, Slirp,
Fam53c, Rab11b, Atxn7l3b, Adcy7, Atic, Cox15, Pigl, Rpusd4, Sc5d, Mid1, Elovl1, Xpr1, Mastl, H2bc3, Zbtb18, Gm43552, Kdm4c, Commd2, Adam15, Nptn, Prag1, Srcap, Rsl24d1, Tor3a, Ptprr,
P2rx4, Sgsm2, Cdc42bpg, Anxa2, Nuak1, Zscan25, Trbv31, Cox5a, Def8, Sumf1, 6430550D23Rik, Ctu1, Efhc1, A830005F24Rik, Ttc8, Ppil4, Trim25, Zfp882, Slc23a4, Lmo4, Gtf2h1, Cd27, Tspan3, Plcg1, Agap3,
Tsku, Ugp2, Slc22a23, Apcs, Setd1b, Rasal2, Ptprg, Jmjd1c, Eif2s1, Araf, Rnmt, Cdc5l, Otud3, Fancb, B3gnt2, Chka, Kazald1, Arhgap29, Hoxb2, Rcn1, Tmem256, Zfp672, Arid3a, Stx16, Itpa,
Mef2a, Atf4, Slc40a1, Eln, Sirt7, Cox8b, Sh3bgrl3, Ttyh3, Prdm9, Leng9, Pdlim2, Mink1, Nsmce2, Shisa4, Hibadh, Cfl1, Fgf9, Mettl25, Utp15, Garin2, Scg5, Gm8113, Gcnt4, Dennd2b, Nt5c,
Ccdc141, Borcs7, Arid4a, Snapc4, Plxnb2, Chd2, Etv4, Dcp1b, Srsf2, Chrnb1, Exoc1, Srxn1, Vwa3b, Dnajc8, Cd2, Stk25, Surf2, Elp1, Tmem80, Ctdsp1, Trpt1, Erp44, Arl5a, Gm9961, Asb4,
Tdrd5, Inava, Eps8l2, Armc6, Dclk2, Gprasp1, Palm, Casp9, Itsn1, Wdr7, Plekhb1, Aif1l, Ankrd13c, Mmp19, Nprl3, Tulp4, Fubp3, Adamts13, Hecw2, Dhrs3, Zfp111, Midn, Nup210, Kif16b, Azin1,
Xpo5, Lamtor2, Surf6, Ushbp1, Wasf2, Pigs, Lmcd1, Hepacam2, Smg9, Prr11, Pmm1, Rorc, Tmem185a, Mrps6, Dusp3, Prim2, Eef1e1, Dcaf17, Dst, Btrc, Clspn, Pgghg, Trim24, Cdk19, Mif,
Ppan, Cemip2, Retreg2, Hmgb3, Tbc1d13, Snx27, Igf2r, Ikbip, Galnt17, Rab3a, Tmem106c, Pon2, Xirp2, Gstp1, Ampd3, Cactin, Pms2, Nfkb1, C1rl, Kxd1, Sdc4, Snap23, Sap30, Eme1, Dusp28,
Fntb, Nol3, Polr1has, Frk, Sema6c, Fgd4, Lpin2, Epha7, Slc38a9, Coq8a, Acad10, Fign, Zfp280b, Tti2, Naa35, Asb16, Iqck, Btla, Timm10, Uaca, Lman2l, Slc38a12, Oacyl, Mospd1, Sgk2,
Ccdc6, Pdk3, Gsdmd, Ano6, Frmd5, Polq, Birc5, Eif3i, Sh2d3c, Mapk6, Stau2, Suclg1, Limch1, Cd55, Nectin2, Tuba1c, Ccnd3, Rbm19, Klf16, Flrt3, Orc5, Zkscan8, Kif19a, Tcte2, Pde1c,
Tnfaip6, Stx11, Asb10, Vps8, Washc4, Kansl1, Bod1l, Nova1, Serbp1, Tsc22d4, Slc43a2, Ap1b1, Rps6kb1, Zdhhc21, Vldlr, Acss2, Uhrf1, Dcaf13, Nfe2l1, Prkacb, Neu2, Stim2, Slc66a3, Vwc2l, Alg11,
Ubqln4, Snapc2, Glb1, Deaf1, Tcof1, Angptl4, Gsk3b, Mfsd11, Ap2b1, Mbnl1, Tent5b, Cfap52, Egln2, Ctso, Snrpd2, Rtl8b, Krt80, Adm, Fbxo38, Akap4, Mafa, Limk2, Cdc42bpa, Prpf18, Slx9,
Tsc1, Trim69, Mtrex, Chn2, Chrd, Npepps, Garin5a, Gne, Nsun4, Nhlrc2, Sh3bgrl2, Mycl, Phactr1, Pf4, Lix1l, Ypel4, Garin3, Tinf2, Mcf2l, Slc2a4, Dhx29, Tmem18, Gpr62, Maf, Dnajc4,
Parp3, Pelo, Trafd1, Enoph1, Sema6d, Spag8, Rpl31, Nfib, Slc25a39, Nelfa, Ccno, Atosb, Klc2, Gdi1, Wsb2, Lhx6, Ark2c, Ttc27, Supt5, Fbln1, Exosc4, Gpr149, Dnajc5, Uso1, Tnrc6c,
Tbc1d9b, Sptlc2, Lrrc8a, Arl4c, Pcdhgc3, Trub1, Mon2, Smn1, Mef2c, Ptges3l, Pigb, Anp32a, Gm29427, Gaa, Usp20, Tfcp2l1, Inhba, Polr2i, Ankrd26, Telo2, Zfp729a, Tspan18, Jak3, Cdh11, Lin37,
Zfp687, Paip2b, Gltp, Polr2j, Thap12, Gm27021, Cdca8, Osbpl9, Rnf138, Zfp667, Zfp768, Rps6kc1, Ywhae, Iqgap3, Ppp1r7, Tmem65, Krtap10-21, Itfg2, Mbd3, Adsl, Fosb, Cc2d1a, Abl2, Rdh10, Arhgef17,
Cox4i1, Yme1l1, Styxl2, Cblb, Zfp87, Ube3a, Cd63, Prkn, Vsir, Anapc13, Man1a2, Gramd1b, Hspb7, Wdfy3, Coq6, Pak2, Rhd, Dnajb1, Pak4, Pax9, Polg, Tceal7, Gm10715, Cdk20, Tm7sf2,
Dennd6b, Hsd17b4, Ccdc93, Arhgap6, Tgif1, Atp5me, Wfs1, Mcub, N4bp2, Wwc2, Prkag3, Pld2, Eef2kmt, Kpnb1, Cpne9, Lrrc24, Il11ra1, Alg6, Tmtc3, Safb2, Nrdc, Phospho2, Tnfaip2, Dnaaf5, Utp23,
Tusc2, Trio, Coro1b, Garem1, Map3k2, Spata2, Hyal2, Stx7, Vwa8, Ptpn1, H2ac20, Sesn2, Nadk, Agbl3, Bicd2, Ifi27, Myh3, Ulbp3, Cabp1, Pbx4, Egfr, Spon2, Coq5, Mgam, Senp1,
Hes6, Capn7, Ppp1ca, Lypd6, Ece2, Slc45a3, Niban3, Ifi27l2b, Duoxa1, Lrrc73, Grk4, Trim28, Thap4, Sstr2, Tspan17, Sec22a, Nol4l, Smad5, Ramp2, Tpd52, Topors, Slc25a28, Ggta1, Tsen54, Tulp1,
Traf2, Stub1, Nt5dc3, Hps1, Rmnd5a, Fgf7, Dut, Carnmt1, Hexim1, Rnf41, Rep15, Lsm12, Slc27a3, Ggt7, Vps41, Dffb, Cnih4, Scimp, Apaf1, Pdss1, Hoxa7, Ift20, Nkx3-2, Foxj3, Cabin1,
Gss, Rigi, Tpr, Pde7a, Plekha6, Wdr4, Taf1c, Pip4k2c, Gm21915, Dstyk, Atpaf1, Ndufa3, Rarg, Tmcc2, Gsto2, Vac14, Cnbd2, Gm37240, Nrn1l, Fam76a, Atp2b1, Slc75a1, D17H6S53E, Abtb3, Ndrg1,
Itpkb, Gsn, Zmiz2, Tmem126b, Hipk2, Ncapg2, Chd3, Ttpal, Rfx8, Mbtd1, Alg3, Prpf8, Dbn1, Fam78a, Sertad4, Myf6, Casc3, Apbb1, Krtap12-20, Bcl2l1, Zfp646, Tpm2, Gar1, Smim5, Rbm27,
Rnf24, Rab6a, Satb1, Exosc8, Nup85, Foxk2, Cenpf, Katnbl1, Depdc1b, Bglap2, Bcl2l13, Tubgcp6, Anxa3, Unc13b, Astl, Lamc1, Bbs12, Phf19, Cables2, Fdft1, Klhl25, Spata3, Map2k6, Gtpbp1, Terf1,
Rps14, Ywhaz, Sec62, Osbpl5, Catsper2, Pagr1b, Fabp5, Rgs10, Syvn1, Mtf1, Bad, Usp35, Des, Cdkn1a, Abca2, Polg2, Mknk2, Pank3, Adam23, Dennd2c, Zfp40, Daam1, Nfkbie, Zfp868, Ing5,
Cxcl17, Sar1a, Tspan4, Smim14, Ahi1, Stxbp2, Krtap10-27, Insrr, Letm1, Apon, Fbxl20, Relch, Med24, Prdx3, Zranb3, Ccdc50, Ptgr1, Nherf2, Atp6ap2, Cdkl2, Abr, Rnasel, Cbx2, Rad23a, Zfp451,
Hspa13, Zfp563, Fignl1, Mfn2, Rilpl1, Ptp4a1, Crls1, Tpra1, Helq, Dynll2, Ninj2, Eya1, Mymk, Pabpc4, Lpin1, Adam33, Zfp707, Prickle1, Foxp2, Vps36, Kctd18, Emid1, Cdk16, Dtd1, Esr2,
Coro1c, Dennd11, H2ac22, Sarnp, Slc6a13, Marchf5, Galnt2, Gusb, Hinfp, Uck1, Limd2, Drc10, Tbc1d14, Kcnh1, Mark3, Pomt1, Lrrc27, Pacrg, Sla, Pcolce, B3galnt1, Nup205, Pias3, Flot1, Dlgap5,
Cebpb, Rbpjl, Pet100, Mrps9, Ppp1r14b, Thbs2, Rit1, Snx1, Mast2, Synj2bp, Socs6, Mt1, Cdc42ep5, Tnfsf8, Thrap3, Atp5mc1, Ccdc91, Tmem167b, Krtap10-26, Fam110b, Lasp1, Hdac11, Fam171a2, Glrx2, Tex14,
Rnf123, Ctsb, Polr3g, Cyth3
